Regulation of Endocytosis (GO:0030100)
Homo sapiens, Enrichr library GO Biological Process 2026

Set type: genes annotated to a Gene Ontology biological process
Resource: http://www.geneontology.org/

Genes (71):
RAB4A, HIP1, SCARB1, APOE, SYK, PTPN1, HCK, RUFY2, ANKRD13B, CD22, PLLP, PACSIN3, RUFY1, ZFYVE16, SNX33, FGR, CD177, ABL2, RUBCN, LRPAP1, CD151, HIP1R, CALY, STON1, SNCA,
OPHN1, SGSM3, MCTP1, ARFGAP1, PTPRC, LRP1, NUMB, ITGAV, MTMR2, EPHA3, LRRK2, FLOT1, SMPD1, TFR2, SNX12, STON2, LGALS3, PICALM, ABL1, TSC2, LRSAM1, LILRB1, RIT2, CLIP3, SCAMP5,
PACSIN2, SRC, PRKD1, RAB4B, PACSIN1, ROCK1, SYT7, GPC3, ANKRD13A, AP2S1, ANKRD13D, SPHK1, CBLL1, DLL1, LETMD1, ABCA7, SYT11, SNX17, CDH13, CCL19, DAB2
